Cell type: Microglia cells, Skin
Species: Mus musculus
Database: singleCellBase
Papers: A Subset of TREM2+ Dermal Macrophages Secretes Oncostatin M to Maintain Hair Follicle Stem Cell Quiescence and Inhibit Hair Growth
Tissue: Skin

Markers, PMID 30930146 (5):
Tmem119 Trem2 Apoe Cx3cr1 Iba-1
